UREA
Homo sapiens, Harmonizome dataset DGIdb Drug Targets 2026

A carbonyl group with two C-bound amine groups. (Chemical Entities of Biological Interest Ontology, CHEBI_16199)

Link: https://dgidb.org/results?searchType=drug&searchTerms=UREA
Set type: drug
Association: protein-drug associations by data aggregation and curation
Measurement: association by data aggregation

Genes (9):
- CTSB (cathepsin B)
- AQP9 (aquaporin 9)
- HMGB1 (high mobility group box 1)
- HNF4A (hepatocyte nuclear factor 4 alpha)
- HSPB1 (heat shock protein family B (small) member 1)
- RPS6KA3 (ribosomal protein S6 kinase A3)
- HSPA4 (heat shock protein family A (Hsp70) member 4)
- THPO (thrombopoietin)
- WRN (WRN RecQ like helicase)
